Organism: Homo sapiens
Source: Harmonizome dataset GeneRIF Biological Term Annotations
Set type: biological term
Association: gene-biological term associations from literature-supported statements describing functions of genes
Measurement: association by literature curation

Genes (38):
- OCLN (occludin)
- PDIA2 (protein disulfide isomerase family A member 2)
- HIF1A (hypoxia inducible factor 1 subunit alpha)
- SPHK1 (sphingosine kinase 1)
- JAK2 (Janus kinase 2)
- PRDX2 (peroxiredoxin 2)
- CD36 (CD36 molecule (CD36 blood group))
- THBS2 (thrombospondin 2)
- CYBB (cytochrome b-245 beta chain)
- PARK7 (Parkinsonism associated deglycase)
- NOX1 (NADPH oxidase 1)
- APEX1 (apurinic/apyrimidinic endodeoxyribonuclease 1)
- FAS (Fas cell surface death receptor)
- TXNDC17 (thioredoxin domain containing 17)
- ID3 (inhibitor of DNA binding 3)
- HMOX1 (heme oxygenase 1)
- MAP3K5 (mitogen-activated protein kinase kinase kinase 5)
- PRDX3 (peroxiredoxin 3)
- TRAF6 (TNF receptor associated factor 6)
- PRDX6 (peroxiredoxin 6)
- GDF2 (growth differentiation factor 2)
- NOX5 (NADPH oxidase 5)
- APOA4 (apolipoprotein A4)
- PRDX1 (peroxiredoxin 1)
- IL1B (interleukin 1 beta)
- RAC1 (Rac family small GTPase 1)
- NCF1 (neutrophil cytosolic factor 1)
- TLR4 (toll like receptor 4)
- IL6 (interleukin 6)
- DYNLL1 (dynein light chain LC8-type 1)
- RNASEH1 (ribonuclease H1)
- GPX1 (glutathione peroxidase 1)
- RHOA (ras homolog family member A)
- IL1R1 (interleukin 1 receptor type 1)
- SNCA (synuclein alpha)
- NFE2L2 (NFE2 like bZIP transcription factor 2)
- HSF1 (heat shock transcription factor 1)
- ACTB (actin beta)

Gene set: redoxdependent
